Gene list: autistic disorder
Species: Homo sapiens
Database: Harmonizome dataset GWASdb SNP-Disease Associations
Description: An autism spectrum disorder that is characterized by symptoms across all three symptom domains (communication, social, restricted repetitive interests and behaviors), delayed language development, and symptom onset prior to age 3 years. (Human Disease Ontology, DOID_12849)
Link: http://jjwanglab.org/gwasdb/gwasdb2/gwasdb2/go_trait/DOID:12849
Set type: disease
Association: gene-disease associations by manual GWAS curation
Measurement: genetic association by data aggregation from genome-wide association and other genetic association studies

Genes (10):
SMOC1, LDAH, SOX7, GLIS1, SORBS2, LIN28B, NEDD4L, LINC02898, ZNF695, VAV3
